Organism: Rattus norvegicus
Source: Rat Genome Database, Mammalian Phenotype annotations

Genes whose perturbation gives this phenotype (12):
- Add1 (adducin 1): PMID:15474463
- Adora2b (adenosine A2B receptor): PMID:26385692
- Alms1 (ALMS1, centrosome and basal body associated protein): PMID:30385718
- Cyp11b1 (cytochrome P450, family 11, subfamily b, polypeptide 1): PMID:7981756
- Ednra (endothelin receptor type A): PMID:16157796
- Egln1 (egl-9 family hypoxia-inducible factor 1): PMID:20231529
- Kcnq1 (potassium voltage-gated channel subfamily Q member 1): PMID:16368876
- Lepr (leptin receptor): PMID:23154293; PMID:27465994; PMID:33568522
- Nppa (natriuretic peptide A): PMID:24006081
- Plod1 (procollagen-lysine, 2-oxoglutarate 5-dioxygenase 1): PMID:24006081
- Rarres2 (retinoic acid receptor responder 2): PMID:29906243
- Sod3 (superoxide dismutase 3): PMID:31972339

Phenotype: increased systemic arterial systolic blood pressure
abnormal increase in the pressure in the arteries as the heart contracts and pumps blood into the arteries
Identifier: MP:0006144
Parent terms: is a increased systemic arterial blood pressure
